# Dusp7

Organism: Mus musculus
Source: miEAA, miRTarBase mature

microRNAs (5):
mmu-miR-494-3p, mmu-miR-185-5p, mmu-miR-3473a, mmu-miR-706, mmu-miR-882
